GO term: positive regulation of ERK1 and ERK2 cascade
Species: Sus scrofa
Database: Gene Ontology annotations
Description: Any process that activates or increases the frequency, rate or extent of signal transduction mediated by the ERK1 and ERK2 cascade.
Identifier: GO:0070374
Synonyms: positive regulation of ERK1 and ERK2 signaling pathway; positive regulation of ERK1 and ERK2 signalling pathway; positive regulation of ERK1/2 cascade; up regulation of ERK1 and ERK2 cascade; up-regulation of ERK1 and ERK2 cascade; upregulation of ERK1 and ERK2 cascade
Parent terms: is a positive regulation of MAPK cascade; is a regulation of ERK1 and ERK2 cascade
Regulates: positively regulates ERK1 and ERK2 cascade
Aspect: biological process
Evidence codes: IBA biological aspect of ancestor; IDA direct assay; IEA electronic annotation; IMP mutant phenotype; ISS sequence or structural similarity

Genes annotated directly (14):
- ADAM17 (ADAM metallopeptidase domain 17): involved in, IMP PMID:23389627
- ADCYAP1 (adenylate cyclase activating polypeptide 1): involved in, IBA; IEA; ISS
- ARHGEF2 (Rho/Rac guanine nucleotide exchange factor 2): involved in, IMP PMID:23389627
- CCL3L1 (chemokine (C-C motif) ligand 3-like 1): involved in, ISS
- CSF2 (colony stimulating factor 2): involved in, IMP (occurs in trophectodermal cell) PMID:24520418
- F2R (coagulation factor II thrombin receptor): involved in, ISS; IEA
- F2RL1 (F2R like trypsin receptor 1): involved in, ISS; IBA; IEA
- GCG (glucagon): involved in, IDA PMID:25050009; IEA
- MOS (MOS proto-oncogene, serine/threonine kinase): involved in, ISS; IEA
- MT3 (metallothionein 3): involved in, ISS; IBA
- OPRM1 (opioid receptor mu 1): involved in, ISS
- SAA2 (serum amyloid A-2 protein): involved in, IMP (occurs in adipocyte; has input UniProtKB:I3L7T9) PMID:21701568
- TGFB1 (transforming growth factor beta 1): involved in, ISS; IEA
- THPO (thrombopoietin): involved in, IBA; ISS

Genes annotated directly: involved in, IEA (72):
ACKR3, AGER, APOE, APP, ARHGAP8, BMP2, C5AR1, CALCR, CCL19, CCN2, CCR1, CHRNA7, CSF1R, DNAJC27, ERBB4, FERMT2, FGF19, FGF23, FGF4, FGFR3, FGG, GAREM1, GPR183, GPR55, HAND2,
HAVCR2, HTR2A, HTR2B, HTR2C, ICAM1, IL26, KDR, LOC100152566, MAP2K1, MAP2K7, MAP3K12, MAPK3, MFHAS1, MIF, MTURN, NGF, NODAL, NOTCH1, NOX4, NPS, NPSR1, NRP1, NTRK1, OR2AT4, PDE8A,
PDGFRA, PDGFRB, PHB1, PLA2G2A, PLA2G5, PRKD2, PRXL2C, PTK2B, PTPN22, PTPRC, PYCARD, RAMP3, RAPGEF2, SCIMP, SEMA7A, SLAMF1, SPRY2, SRC, TEK, TIRAP, TNFRSF11A, TNFSF11

Genes annotated directly: involved in, IBA; IEA (12):
ALKAL1, ALKAL2, ARRB1, ARRB2, CD44, CD74, CRKL, FGFR4, GPER1, PDGFB, PTPN11, TREM2

Genes annotated directly: involved in, IBA (5):
DUSP15, LOC100620540, PDE8B, PDGFC, PDGFD

Genes annotated directly: involved in, IEA; ISS (6):
ADRB3, ALOX15, CHI3L1, FGF1, FSHR, MC5R
